Experiment (factor, cell type, genome): MAX HCT116 HG19
Species: Homo sapiens
Database: ChEA3, ENCODE ChIP-seq library
Content: genes bound by the factor in one ENCODE ChIP-seq experiment

Putative targets (1901):
AAGAB, AARS2, AASDH, AATF, ABCA1, ABCA3, ABCC4, ABCF2, ABHD5, ABLIM3, ABRAXAS1, ABT1, ACACA, ACAD9, ACAT1, ACBD7, ACCS, ACOT7, ACOT9, ACOXL, ACSM3, ACY1, ADAMTS17, ADAMTS6, ADAR,
ADAT1, ADAT2, ADGRA3, ADGRG6, ADH5, ADORA2B, ADSL, AEBP2, AFF4, AGGF1, AGL, AGPAT5, AGPS, AHCYL2, AHI1, AHI1-DT, AIMP2, AIP, AK2, AKAP10, AKAP7, AKAP9, AKR1A1, AKR1E2, ALDH1B1,
ALDH4A1, ALG3, ALG8, ALKBH2, ALYREF, AMDHD2, AMN1, ANAPC1, ANAPC10, ANAPC11, ANAPC13, ANAPC16, ANGEL1, ANK2, ANKEF1, ANKRA2, ANKRD12, ANKRD13A, ANKRD22, ANKRD37, ANKRD40, ANKRD49, ANKS3, ANLN, ANTKMT,
ANXA4, AP1AR, AP1S2, AP3D1, AP3M2, AP3S1, AP4B1, AP4M1, APBB3, APEH, APEX1, APOO, APPL1, ARB2A, AREL1, ARF4, ARF6, ARG2, ARHGAP40, ARHGAP42, ARL3, ARMCX5-GPRASP2, ARPC5L, ARPP19, ARRDC2,
ARSK, ARX, ASCC3, ASPH, ASPSCR1, ASTE1, ATAD2, ATF6, ATF7IP, ATG12, ATG14, ATG3, ATIC, ATL3, ATOH1, ATP1A1-AS1, ATP2A2, ATP5F1E, ATP5MK, ATP5PB, ATP6V0A1, ATP6V0D1, ATP6V1B2, ATP6V1C1, ATP6V1D,
ATR, ATRIP, AURKB, AVPI1, AXIN2, B3GAT3, B3GNT3, B4GALT1, B4GALT4, BABAM2, BANF1, BARD1, BCAS3, BCAT2, BCKDHA, BCL7B, BCL7C, BCS1L, BIRC3, BIRC5, BLOC1S3, BLOC1S6, BLTP2, BLZF1, BMP4,
BMP8B, BOK-AS1, BOLA1, BORCS5, BPNT2, BRD10, BRI3BP, BRWD1, BTAF1, BTG3, BTN3A1, BTN3A2, BUD13, BUD23, BYSL, C1QBP, C1QL1, C1QTNF2, C2CD4A, CA13, CABIN1, CABLES1, CABP1, CAD, CADPS2,
CAGE1, CAMKK1, CAMLG, CAPN7, CAPZA2, CARS2, CASP2, CASP8, CAV2, CBFA2T2, CBLC, CC2D1A, CCAR1, CCDC102B, CCDC107, CCDC122, CCDC126, CCDC15, CCDC163, CCDC180, CCDC191, CCDC25, CCDC51, CCDC6, CCDC66,
CCDC77, CCDC86, CCN1, CCN3, CCNB1, CCND1, CCNJ, CCNT1, CCT2, CCT3, CCT5, CCT6A, CD164, CD24, CD320, CD55, CDC123, CDC16, CDC50A, CDC73, CDK20, CDK4, CDK5RAP2, CDK5RAP3, CDKL3,
CDKN1C, CDKN2C, CDON, CDS1, CEBPA, CEBPZ, CENPA, CENPE, CENPF, CENPP, CENPU, CEP120, CEP131, CEP295, CEP55, CEP63, CEP83, CFAP57, CFDP1, CGREF1, CHCHD10, CHCHD4, CHCHD6, CHMP3, CHP1,
CHRM4, CHST12, CHTF8, CIAO3, CISD2, CITED2, CKAP2L, CKAP5, CKLF, CKLF-CMTM1, CLCC1, CLCN5, CLCN7, CLIC4, CLK2, CLN6, CLP1, CLPP, CLTB, CLUH, CNDP2, CNNM4, CNOT10, CNOT6, CNTD1,
COA3, COA4, COA7, COG8, COIL, COLGALT1, COMMD10, COMMD2, COMMD3, COMMD3-BMI1, COMMD6, COMMD9, COPS6, COPS7A, COQ4, COQ8A, CORO7, CORO7-PAM16, COX10, COX16, COX18, COX20, CPE, CPNE3, CPNE8,
CPQ, CR2, CRBN, CREB3L4, CRIM1, CRLF3, CRLS1, CSRP1, CST6, CSTF2T, CSTF3, CTR9, CTSC, CTSH, CTU2, CUL9, CUTA, CYB561, CYP2J2, CYRIB, DANCR, DAPK1, DARS1, DBF4, DCAF1,
DCAF10, DCAF11, DCAF16, DCAF17, DCK, DCLRE1B, DCLRE1C, DCP1B, DCPS, DCTN5, DCTPP1, DDB1, DDX1, DDX10, DDX11, DDX18, DDX19A, DDX20, DDX21, DDX31, DDX41, DDX46, DDX51, DDX54, DDX55,
DDX59, DEGS1, DENND6A, DEPDC1B, DEPDC5, DEPDC7, DGUOK, DHCR7, DHDDS, DHODH, DHRS12, DHRS13, DHX15, DHX33, DHX34, DHX35, DHX37, DHX40, DIAPH1, DIAPH2, DIMT1, DIS3, DIXDC1, DLEU1, DLST,
DMAC2L, DNA2, DNAAF10, DNAAF4-CCPG1, DNAH14, DNAJB9, DNAJC1, DNAJC11, DNAJC12, DNAJC3, DNAJC30, DNAJC8, DNAJC9, DNLZ, DNTTIP2, DOCK11, DOK1, DOP1A, DPH1, DPH2, DPH5, DPH7, DPP7, DPY19L3, DPY30,
DRC4, DRG2, DTD1, DTNBP1, DTWD1, DTYMK, DUS2, DUSP23, DYM, DYNC2I2, E2F1, E2F5, E2F6, E2F7, EARS2, EBAG9, EBLN3P, EBNA1BP2, EBPL, ECE2, ECHDC1, EDF1, EDN1, EEA1, EEF1AKMT3,
EEF1B2, EEF1E1, EEFSEC, EFCAB14, EIF1AD, EIF2B1, EIF2B5, EIF2S1, EIF3D, EIF3E, EIF3G, EIF3H, EIF3J, EIF3M, EIF4E2, EIF4EBP2, EIF4EBP3, EIF5A2, ELAC1, ELF1, ELMOD2, ELOVL3, ELP2, EMC1, EMC2,
EME1, EMG1, EML4, EML5, EMX1, ENAH, ENO1-AS1, ENTREP1, ENY2, EP400P1, EPB41L5, EPHX2, ERCC5, ERCC6, ERCC6L, ERGIC2, ERI1, ERLIN2, ERMP1, ERP29, ESCO1, ESF1, ESRP2, ESYT2, ETF1,
ETFA, ETS2, EXD2, EXOSC2, EXOSC5, EXOSC9, EXPH5, EZH1, FAABTP, FAAH, FABP5P3, FAF1, FAM111B, FAM114A2, FAM120C, FAM124A, FAM13A, FAM201A, FAM20B, FAM234A, FAM24B, FAM3C, FAM43A, FAM76A, FAM86C2P,
FAN1, FANCA, FANCB, FANCD2, FANCF, FANCI, FARSB, FASN, FASTKD3, FASTKD4, FBF1, FBXL17, FBXO30, FBXO32, FBXW2, FBXW8, FCF1, FCSK, FDX2, FEM1C, FGFR2, FH, FHIP1A, FITM2, FKBP4,
FLAD1, FLCN, FLT3, FMNL3, FNIP1, FOXD1, FOXK1, FOXRED2, FRA10AC1, FRAT1, FRAT2, FRG1, FTCDNL1, FTO, FTSJ1, FUS, G2E3, G6PC3, GABPB1-IT1, GABPB2, GADD45GIP1, GAR1, GARS1, GAS2L3, GAS5,
GASK1A, GATC, GBA1LP, GBX2, GCFC2, GDAP2, GEMIN6, GEMIN7, GEMIN8, GEMIN8P4, GET4, GFM1, GFPT1, GGA1, GGA2, GGACT, GHDC, GIN1, GINS1, GIPC1, GJA3, GK, GLOD4, GLRX5, GLUD1,
GM2A, GMFB, GNL2, GNL3, GNL3L, GNPDA2, GNPNAT1, GOLGA5, GOLIM4, GOLT1A, GOLT1B, GON4L, GOPC, GPALPP1, GPATCH4, GPC3, GPCPD1, GPN3, GPR176, GPR180, GPRC5A, GPS1, GPS2, GRK4, GRWD1,
GSR, GTF2A1, GTF2B, GTF2F2, GTF2H1, GTF2H3, GTF3C3, GTF3C4, GTF3C6, GTPBP10, GTPBP4, GTPBP8, GUF1, GUSB, GUSBP11, GXYLT1, GYG1, H6PD, HACD3, HACE1, HADH, HARS1, HARS2, HAUS4, HCN3,
HDHD5-AS1, HEATR1, HEMK2, HERC4, HERC5, HERPUD2, HES1, HEXA, HIBADH, HIGD2A, HILPDA, HIRIP3, HIVEP3, HLCS, HLF, HLTF, HMOX2, HNRNPA1, HNRNPA1L2, HNRNPA1P10, HNRNPA3, HNRNPDL, HNRNPF, HNRNPK, HNRNPR,
HNRNPUL1, HOMER1, HOOK1, HOXC13, HOXD8, HPD, HPS3, HPS4, HSD11B2, HSF1, HSF2, HSF2BP, HSP90AA1, HSP90AB1, HSPA4, HSPA9, HSPE1, HSPE1-MOB4, HSPH1, HTATIP2, HTATSF1, HTR3A, HUS1, IARS1, ICE2,
IDH3B, IDH3G, IDUA, IER5, IFT140, IFT38, IFT56, IFT81, IGF2R, IKBKB, IKZF3, IL10RA, IL12A, IL13RA1, IL4I1, ILF3, IMP3, IMPACT, INKA2, INO80, INO80E, INTS1, INTS10, INTS8, IPO13,
IQCH, IRAK1BP1, IRS2, IRX4, ISG20, ISOC1, ITGA6, ITPKA, ITPR1, IVNS1ABP, JMY, JPH1, KAT6A, KATNA1, KCNC4, KCNH4, KCNK5, KCTD11, KCTD3, KCTD5, KDM4C, KDM5A, KDSR, KIAA1143, KIAA1328,
KIAA1586, KIAA1958, KIF15, KIF23, KIF27, KIF2A, KLF5, KLHL21, KLHL35, KLHL7, KPNA2, KPNA5, KPNB1, KRR1, KTN1, KTN1-AS1, L2HGDH, LACTB2, LAD1, LAGE3, LAMC1, LAMC3, LAMP1, LAMTOR2, LAMTOR5,
LAP3, LARP1B, LARP4, LARS1, LAS1L, LATS2, LCMT2, LEKR1, LENG9, LETMD1, LHX2, LIG3, LIME1, LIN54, LINC00114, LINC00471, LINC00511, LIPT1, LMCD1, LMLN, LNP1, LNPEP, LNX1, LOH12CR2, LONP1,
LONP2, LPAR3, LRIG3, LRPPRC, LRR1, LRRC1, LRRC58, LRRC61, LRRC8B, LRRC8D, LRRCC1, LSM4, LTO1, LTV1, LUC7L, LUC7L3, LYAR, LYPLAL1, LYRM4, LZTFL1, LZTR1, M6PR, MACROD2, MAD2L1BP, MAGOHB,
MAK16, MAP2K2, MAP3K15, MAP3K21, MAP7, MAPDA, MAPK1, MAPK6, MARCHF6, MARCHF8, MARS1, MARS2, MARVELD2, MAT1A, MATR3, MCCC1, MCCC2, MCEE, MCIDAS, MCM2, MCM8, MCOLN1, MDH2, MDM2, MDN1,
ME1, MEAF6, MECR, MED11, MED18, MED22, MET, METAP1D, METTL1, METTL13, METTL21A, METTL3, METTL5, MFAP1, MFAP3, MFAP3L, MFSD1, MFSD12, MGAT2, MGRN1, MICAL2, MIDN, MIEF1, MIGA1, MIMS1,
MINDY2, MIPEP, MIR1915, MIR212, MIR2277, MIR3175, MIR3178, MIR320A, MIR3939, MIR4449, MIR4453, MIR4453HG, MIR4519, MIR4521, MIR4665, MIR4683, MIR4707, MIR4741, MIR4754, MIR564, MIR762, MIRLET7A2, MIS18BP1, MITD1, MLF1,
MLXIP, MMAA, MMAB, MMACHC, MMP15, MMS19, MNX1-AS1, MON1A, MOSPD2, MPHOSPH10, MPHOSPH6, MRE11, MREG, MRFAP1, MRM1, MRM3, MRPL1, MRPL15, MRPL16, MRPL27, MRPL3, MRPL30, MRPL40, MRPL42, MRPL44,
MRPS17, MRPS2, MRPS21, MRPS25, MRPS27, MRPS31, MRPS35, MRTO4, MSH2, MSL3B, MTERF1, MTERF2, MTERF4, MTF2, MTHFD1, MTIF2, MTMR2, MTPAP, MTR, MTRR, MVK, MXD3, MYBBP1A, N4BP2, NAA10,
NAA50, NACA, NADK2, NAGA, NAGK, NAMPT, NANP, NANS, NAPA, NARS1, NARS2, NAT10, NCAPG, NCBP1, NCBP2, NCK1, NCOA5, NDFIP2, NDOR1, NDUFAF4, NDUFB9, NECAP1, NECAP2, NEK11, NEK3,
NEMP1, NEMP2, NFE2L1, NFIA, NFX1, NFYB, NGLY1, NHLRC3, NHP2, NIFK, NIPSNAP2, NLE1, NME1, NME1-NME2, NME6, NME7, NOC3L, NOC4L, NOL10, NOL6, NOL7, NOL8, NOM1, NOP10, NOP14,
NOP16, NOP56, NOP58, NPNT, NR2C2AP, NRAS, NRF1, NSMCE1, NSUN2, NSUN5, NSUN6, NT5DC3, NT5M, NUAK2, NUB1, NUCLEOLIN, NUDCD1, NUDCD3, NUDT15, NUDT16L2P, NUDT19, NUDT5, NUDT6, NUDT9, NUF2,
NUFIP1, NUP107, NUP155, NUP205, NUP35, NUP42, NUP50, NUP54, NUP58, NUP62, NUP88, NUP93, NUP98, NUS1, NXPE3, OAF, OBI1, OGT, OLA1, OPA1, ORC2, ORC3, OSBPL1A, OSGEP, OSMR,
OSTM1, OTUB2, OTULIN, OXSM, P3H4, P4HA3, PAAF1, PACRGL, PAFAH1B3, PAIP2, PAK1IP1, PALB2, PAM16, PAN3-AS1, PANX1, PARK7, PARN, PARP3, PARP4, PAWR, PAXBP1, PBK, PBRM1, PC, PCBD2,
PCBP1-AS1, PCED1A, PCNA-AS1, PCNP, PCYOX1L, PDCD11, PDCD2L, PDCD6, PDCD6IP, PDE12, PDF, PDHB, PDIA4, PDK1, PDK3, PDLIM1, PDP1, PDP2, PDS5A, PDSS1, PEBP1, PEDS1, PEDS1-UBE2V1, PER1, PER2,
PERP, PET117, PEX5, PFKFB3, PGAM5, PGAP2, PGBD2, PGBD4, PGD, PGK1, PGM2, PGP, PHB1, PHB2, PHF20, PHKG2, PHLDA2, PHOSPHO2, PI4KA, PIAS1, PIBF1, PIF1, PIGP, PIK3R3, PINX1,
PIP4P1, PISD, PITPNA, PKD2, PLA2G4A, PLAAT3, PLD6, PLEK2, PLEKHJ1, PLEKHN1, PLIN2, PLK1, PLK3, PLPP1, PMM2, PMPCA, PMS2, PMVK, PNMA1, PNO1, PNPLA7, PNPT1, POC5, PODXL2, POFUT3,
POGK, POGLUT1, POLA1, POLB, POLD2, POLE2, POLE4, POLR1A, POLR1C, POLR1E, POLR1F, POLR2I, POLR2K, POLR2L, POLR2M, POLR3A, POLR3C, POLR3D, POLR3H, PON2, POP1, POT1, PPAN, PPAN-P2RY11, PPIA,
PPIE, PPIH, PPIL1, PPIL6, PPM1G, PPM1H, PPP2R3B, PPP2R3C, PPP4R2, PPT1, PQBP1, PRAF2, PRDX2, PRDX4, PRELID2, PRELID3A, PRICKLE3, PRIM1, PRKAB1, PRMT3, PRMT7, PRORP, PROSER1, PRPF18, PRPF19,
PRPF3, PRR14L, PSEN2, PSMA5, PSMC4, PSMD14, PSMD5, PSMD7, PSMD9, PSME3, PSME4, PSMG1, PSPH, PTBP1, PTBP3, PTCD2, PTCD3, PTDSS1, PTER, PTGES3, PTPDC1, PTPRS, PTRH2, PUF60, PUM1,
PUM3, PURG, PUS7, PUSL1, PWP1, PWP2, PWWP3B, PXK, PYCR1, PYGB, PYGL, QDPR, QSOX2, QTMAN, QTRT1, QTRT2, RAB17, RAB21, RAB27B, RAB2A, RAB33B, RAB4A, RABEPK, RABGGTA, RABL2B,
RAD1, RAD23A, RAD50, RAD51C, RAD9A, RAD9B, RAI14, RALGDS, RAMAC, RAN, RANBP1, RANBP2, RANGAP1, RAPGEF3, RARS2, RASAL2, RASGRP1, RASSF6, RBBP4, RBBP8, RBFA, RBM15B, RBM18, RBM19, RBM26-AS1,
RBM28, RBM3, RBM4, RBM43, RCC2, RCCD1, RDM1, RECQL, REEP3, REPIN1, REXO2, REXO4, RFC1, RFC3, RFC4, RFESD, RFNG, RFT1, RGS10, RGS16, RGS6, RHBDD1, RHEBL1, RIBC2, RIDA,
RIOK1, RIOK2, RLIM, RMDN1, RMDN3, RMI1, RMND1, RMND5B, RNASEH1, RNASEH1-DT, RNASEH2A, RNASEK, RNF115, RNF130, RNF145, RNF166, RNF2, RNF32, RNF44, RNF8, RNH1, RNMT, RNPS1, RNU11, RNU4ATAC,
ROR1, RPA2, RPAIN, RPF2, RPGRIP1L, RPIA, RPL10, RPL14, RPL18, RPL21, RPL21P28, RPL23, RPL23A, RPL24, RPL27, RPL31, RPL34, RPL35, RPL35A, RPL36A, RPL36A-HNRNPH2, RPL36AL, RPL37, RPL38, RPL39,
RPL4, RPL5, RPL7A, RPL7L1, RPLP0, RPP40, RPRD1A, RPRD1B, RPS11, RPS13, RPS15A, RPS16, RPS20, RPS23, RPS3A, RPS6, RPS6KA5, RPS8, RPSA, RPUSD2, RPUSD4, RRP1, RRP15, RRP1B, RSAD1,
RSL1D1, RSL24D1, RTF1, RTL8A, RUVBL1, RWDD2B, RXYLT1, SACK1D, SAE1, SAMM50, SAR1B, SASH1, SASS6, SAYSD1, SC5D, SCAI, SCAP, SCARNA2, SCFD2, SCO1, SDAD1, SDR39U1, SEC14L1, SEC24A, SEC24D,
SEC31A, SECISBP2, SEH1L, SELENOS, SEMA6A, SENP6, SEPHS1, SEPHS2, SEPTIN10, SEPTIN11, SERGEF, SERPINB1, SETD4, SETD6, SETD7, SETDB1, SF3A3, SF3B1, SF3B3, SFSWAP, SFT2D2, SFXN2, SFXN4, SGO1, SGO2,
SGSM1, SGTA, SH2D4A, SH2D5, SH3BP2, SH3GL1, SHQ1, SIAH2, SIGMAR1, SIL1, SIRAL1, SIRT1, SIRT5, SKA3, SKIC3, SKIC8, SLBP, SLC11A2, SLC12A2-DT, SLC12A8, SLC12A9, SLC19A2, SLC20A2, SLC25A13, SLC25A15,
SLC25A30, SLC25A32, SLC25A33, SLC25A36, SLC25A39, SLC25A40, SLC25A43, SLC25A46, SLC25A51, SLC25A6, SLC27A2, SLC29A3, SLC2A8, SLC30A1, SLC30A5, SLC30A6, SLC33A1, SLC33A2, SLC35A3, SLC35A5, SLC35D4, SLC35F3, SLC35F5, SLC36A4, SLC37A2,
SLC37A4, SLC38A6, SLC39A1, SLC39A6, SLC39A8, SLC3A2, SLC60A2, SLC6A17, SLC7A11, SLC7A2, SLC7A5, SLC7A5P2, SLC7A6OS, SLC9B1, SLX9, SMAD1, SMAD5, SMAGP, SMARCA4, SMC1B, SMC3, SMC5, SMCHD1, SMCR8, SMG1,
SMG7-AS1, SMIM26, SMPD2, SMYD2, SMYD5, SNAI1, SNAP29, SNAPC5, SNF8, SNHG1, SNHG10, SNHG15, SNHG20, SNHG4, SNHG7, SNHG8, SNORA14A, SNORD55, SNORD68, SNRPA, SNRPC, SNRPD1, SNRPE, SNX15, SNX19,
SNX5, SNX8, SOCS1, SOCS4, SOD1, SOWAHC, SP140L, SP5, SPAG4, SPATA24, SPHK2, SPIN3, SPNS1, SPOP, SPRYD4, SPTY2D1, SQLE, SRD5A1, SREBF1, SRFBP1, SRM, SRP19, SRRD, SRSF6, SSH1,
STAG3, STAMBPL1, STARD3NL, STARD7, STARD8, STARD9, STAT1, STAT6, STEAP1, STEAP1B, STEAP2, STX18, STX18-AS1, STX3, STX4, STXBP2, STXBP3, STYXL1, SUGT1, SULT1A1, SUMF1, SUPT3H, SUPT5H, SUPV3L1, SURF4,
SURF6, SUSD6, SYCE2, SYDE2, SYK, SYP, SYPL2, SYT5, SYTL2, TAB1, TADA2A, TAF12, TAF13, TAF1D, TAF4B, TAF5L, TAF6L, TAOK2, TARS3, TASOR, TASOR2, TATDN1, TATDN2, TBC1D12, TBC1D13,
TBC1D20, TBC1D25, TBC1D5, TBC1D9, TBCB, TBCD, TBCE, TBCEL, TBK1, TBL1X, TCEA1, TCEANC, TCERG1, TCF12, TCF25, TCFL5, TCHP, TDG, TDRKH, TEF, TENT5A, TERT, TESK2, TEX10, TEX22,
TFB1M, TFDP1, TFDP2, TGS1, THADA, THAP5, THAP7, THAP7-AS1, THAP9, THEM4, THNSL1, THOC1, THOC2, THOC5, THUMPD2, THUMPD3, TIGD1, TIMM10, TIMM17A, TIMM17B, TIMM21, TIMM22, TIMM44, TIMM8A, TIMM9,
TINF2, TJP1, TKFC, TLE6, TLN2, TM2D1, TM7SF3, TM9SF1, TM9SF4, TMA7, TMED1, TMED3, TMEM106B, TMEM116, TMEM144, TMEM147, TMEM14B, TMEM14C, TMEM165, TMEM167B, TMEM168, TMEM177, TMEM185B, TMEM186, TMEM192,
TMEM203, TMEM222, TMEM25, TMEM42, TMEM43, TMEM68, TMEM70, TMEM97, TMEM9B, TMPRSS4, TMX3, TNFRSF10A, TNFRSF10D, TNPO2, TOB2P1, TOMM20, TOMM20L, TOMM22, TOMM34, TOMM5, TOMM70, TOP1, TOP3A, TOR1A, TPK1,
TRAF3IP2-AS1, TRAPPC10, TRAPPC12, TRAPPC8, TRIAP1, TRIM14, TRIM33, TRIM37, TRIM44, TRIM59, TRIM65, TRIP4, TRMT1, TRMT10C, TRMT13, TRMT2A, TRMT5, TRMT6, TRMT61A, TRMT61B, TRPM7, TRPV3, TRUB2, TSEN2, TSEN54,
TSFM, TSGA10, TSLIG3A, TSN, TSNAX, TSNAX-DISC1, TSPAN13, TSTD1, TSTD2, TTC21B, TTC23, TTC27, TTC3, TTI1, TTI2, TTLL11, TTLL4, TTLL7, TTPA, TUBGCP4, TXLNA, TXN, TXNDC16, TXNL4A, U2AF1,
UBA1, UBA2, UBA3, UBA52, UBA6, UBA6-DT, UBAC1, UBAP2, UBAP2L, UBE2B, UBE2D2, UBE2D3, UBE2D4, UBE2F, UBE2F-SCLY, UBE2G2, UBE2S, UBE2V2, UBE3C, UBE3D, UBFD1, UBL5, UBQLN1, UCHL3, UFSP1,
UFSP2, UGGT1, UGGT2, ULK3, UMPS, UNC13A, UQCC1, URB1, URGCP, USH1G, USP14, USP2, USP31, USP37, USP4, USP42, USP53, USPL1, UTP11, UTP14A, UTP15, UTP20, UTP23, UTP25, UTP3,
UTP4, UXT, VAC14, VCF2, VCPKMT, VDR, VKORC1L1, VMA21, VMA22, VMP1, VPS13C, VPS16, VPS18, VPS26C, VPS29, VPS36, VRK1, VRK2, VTA1, VTRNA2-1, WARS2, WASHC4, WDHD1, WDR20, WDR3,
WDR35, WDR4, WDR53, WDR75, WDR77, WDR89, WEE1, WTAP, XK, XKR8, XPO4, XRCC5, XRN2, XXYLT1, XYLB, YEATS4, YIPF1, YIPF3, YKT6, YPEL1, YPEL5, YRDC, YWHAE, ZBED3, ZBTB24,
ZBTB35, ZBTB49, ZC3H10, ZC3HAV1L, ZCCHC7, ZDHHC23, ZFAND4, ZFAND5, ZFAT, ZFP36L2, ZFP62, ZFP91, ZFP91-CNTF, ZFR, ZFYVE27, ZHX2, ZKSCAN8, ZMAT1, ZMAT3, ZMPSTE24, ZNF121, ZNF142, ZNF146, ZNF148, ZNF195,
ZNF202, ZNF239, ZNF248, ZNF280C, ZNF280D, ZNF283, ZNF292, ZNF3, ZNF30, ZNF304, ZNF326, ZNF33A, ZNF33B, ZNF354B, ZNF37A, ZNF394, ZNF41, ZNF410, ZNF438, ZNF451, ZNF460, ZNF485, ZNF496, ZNF507, ZNF512B,
ZNF527, ZNF544, ZNF551, ZNF566, ZNF593, ZNF594, ZNF607, ZNF621, ZNF644, ZNF684, ZNF7, ZNF706, ZNF749, ZNF767P, ZNF783, ZNF815P, ZNF83, ZNF843, ZNHIT3, ZNHIT6, ZNRF2, ZP3, ZRANB3, ZSCAN2, ZSWIM7,
ZWILCH
